Cowden syndrome 1
Homo sapiens, GenCC gene-disease validity submissions

Identifier: MONDO:0008021

Genes (1):
- PTEN (phosphatase and tensin homolog): definitive (autosomal dominant, Ambry Genetics); moderate (autosomal dominant, Ambry Genetics); moderate (autosomal dominant, Genomics England PanelApp); strong (autosomal dominant, Genomics England PanelApp); 2 more
